GO term: neuropeptide receptor activity
Species: Xenopus laevis
Database: Gene Ontology annotations
Description: Combining with a neuropeptide to initiate a change in cell activity.
Identifier: GO:0008188
Parent terms: is a G protein-coupled peptide receptor activity
Child terms with annotated genes: neuromedin U receptor activity (4); galanin receptor activity (2); corticotropin receptor activity (1); beta-endorphin receptor activity (2); neuropeptide Y receptor activity (16); somatostatin receptor activity (10); tachykinin receptor activity (4); G protein-coupled neurotensin receptor activity (1)
Aspect: molecular function
Evidence codes: IEA electronic annotation

Genes annotated directly: enables, IEA (10):
- npbwr1.L (neuropeptides B and W receptor 1 L homeolog)
- npffr2.S (neuropeptide FF receptor 2 S homeolog)
- npffr2.L (neuropeptide FF receptor 2 L homeolog)
- nmur1.S (neuromedin U receptor 1 S homeolog)
- nmur2.L (neuromedin U receptor 2 L homeolog)
- npsr1.L (neuropeptide S receptor 1 L homeolog)
- nmur1.L (neuromedin U receptor 1 L homeolog)
- gpr139.S (G protein-coupled receptor 139 S homeolog)
- npffr1.S (neuropeptide FF receptor 1, gene 1 S homeolog)
- nmur2.S (neuromedin U receptor 2 S homeolog)

Further genes annotated to more specific terms (36):
galr1.L, galr1.S, gpr83.2.L, gpr83.2.S, gpr83.L, mc2r.L, npy2r.L, npy2r.S, npy4r.L, npy4r.S, npy5r.L, npy5r.S, ntsr1.S, oprm1.L, oprm1.S, prlhr.L, prokr1.L, prokr1.S, qrfpr.L, qrfpr.S, sstr1.L, sstr1.S, sstr2.L, sstr2.S, sstr3.L,
sstr3.S, sstr4.L, sstr4.S, sstr5.L, sstr5.S, tacr1.L, tacr1.S, tacr3.L, tacr3.S, XB982628.S, XB996286.L
